Organism: Drosophila melanogaster
Source: Gene Ontology annotations
Aspect: biological process
Evidence codes: IEP expression pattern; IMP mutant phenotype

Genes annotated directly (9):
- Ser (Serrate): involved in, IEP PMID:12569125
- ush (u-shaped): involved in, IMP PMID:17936744; IMP PMID:19737914
- Pvr (PDGF- and VEGF-receptor related): involved in, IMP PMID:27838340
- hop (hopscotch): involved in, IMP PMID:17936744
- srp (serpent): involved in, IMP PMID:20876645
- N (Notch): involved in, IMP PMID:12569125
- Stat92E (Signal-transducer and activator of transcription protein at 92E): involved in, IMP PMID:19737914
- wg (wingless): involved in, IMP PMID:19460351
- heix (heixuedian): involved in, IMP PMID:25530181

Further genes annotated to more specific terms (16):
sty lz pnt upd2 pyr Ras85D upd3 ths Marf htl dpp mTor Drp1 Raf rl asrij

GO term: larval lymph gland hemopoiesis
The production of blood cells from the larval lymph gland. The lymph gland consists of three to six bilaterally paired lobes that are attached to the cardioblasts during larval stages, and it degenerates during pupal stages.
Identifier: GO:0035167
Synonyms: larval lymph gland haematopoiesis; larval lymph gland haemopoiesis; larval lymph gland hematopoiesis
Parent terms: is a post-embryonic hemopoiesis; part of larval development; part of lymph gland development
Child terms with annotated genes: larval lymph gland hemocyte differentiation (20)
